Organism: Homo sapiens
Source: Harmonizome dataset COSMIC Cell Line Gene Mutation Profiles
Set type: cell line
Association: gene-cell line associations by mutation of gene in cell line
Measurement: gene mutation by data aggregation

Genes (257):
ABCC11, ABCC3, ABCF1, ABCG1, ABL1, ABLIM1, ADAMTS2, ADAMTSL2, ADCY1, ADCY4, ADCY7, ADGRL2, ADORA2B, AFG2A, AGTPBP1, AKAP12, ALMS1, ANKRD17, AP2A1, APLNR, ARHGAP17, ARHGAP26, ATL1, ATP2A3, ATXN3,
AUNIP, BARD1, BCR, BIRC6, BLVRB, CADPS, CASP14, CATSPER1, CCDC120, CCDC15, CCDC158, CCDC57, CDH23, CDHR3, CDT1, CEP295, CFAP46, CLNK, CLSPN, CNIH4, CNTN1, COBLL1, CTNNB1, CTSL, DCBLD1,
DENND4C, DHX32, DLGAP2, DNAAF5, DNAH2, DNAH7, DNAI2, DNM1, DSCR4, ECHS1, EFR3B, EHD1, EIPR1, EML5, ENG, ENPP1, EPHA1, ETV6, EXOC4, EYS, FAM114A2, FAM151B, FBN2, FBXW9, FLT4,
FMNL3, FNBP1, FOXE1, FSD1L, FSTL4, GATA4, GATA6, GATD1, GBF1, GDE1, GIGYF2, GJB4, GLMN, GPC2, GPR146, GPRC5C, GRIN2A, GRIP2, GRN, GUK1, H3C13, HDHD5, HEATR1, HERC1, HGF,
HLA-B, HRNR, IFFO1, IGF2R, IL25, IL32, IL36R, IQCF1, IRF2BP1, ITGAD, ITGAE, ITIH3, ITPR3, JAK2, KARS1, KAT2B, KIAA1671, KIF16B, KIF2A, KIR2DL3, KIR2DS4, KLHDC7B, KLK2, KRAS, KRTAP21-3,
KRTAP5-2, LOXHD1, LOXL2, LOXL4, LPA, LRRC37A2, LRRTM3, MAGEC2, MAML2, MAP10, MAP3K13, MAPKAP1, MARCHF10, MASTL, MEGF11, MGAM, MICALL2, MPDZ, MROH2B, MTMR12, MUC2, MUC4, MYOM2, NAXD, NCKAP5L,
NEBL, NEK3, NLRP4, NPC1L1, NPEPPS, NUBPL, OR11H6, OR51B5, OTOP2, P4HB, PAPPA, PAPSS2, PARP14, PCDHB12, PCDHB5, PCNX3, PCSK5, PDE4A, PDZD2, PENK, PIGH, PIK3C2G, PIWIL3, PLA2R1, PLCB4,
PLD5, PLXNA4, PMFBP1, POC5, POLR1B, PPP1R15A, PRRX2, PTPN3, PTPRS, PUS10, RAPGEF3, RBFA, RBM12B, RHPN2, RIPK1, RND1, RNF149, RRBP1, RYR2, RYR3, SACK1B, SASH1, SCNN1B, SEC16A, SETX,
SGPP2, SH3GL1, SIRT4, SLC38A5, SLC6A9, SLC7A6, SMC4, SNX32, SPAG5, SPEF1, SPHK2, SPINK5, SSH3, SSTR3, ST3GAL6, STAB2, STK38, SYNGAP1, SYNRG, TACC3, TAS2R43, TBC1D26, TBXT, TCIRG1, TENT4B,
TMEM39B, TMEM44, TMEM63A, TNFSF10, TNP2, TNS1, TOGARAM2, TPD52L1, TPR, TTC29, UGGT2, UGT2B11, VCL, VPS13B, VSTM4, VWA1, ZCCHC24, ZFC3H1, ZFYVE16, ZNF257, ZNF285, ZNF391, ZNF518A, ZNF525, ZNF653,
ZNF681, ZNF729, ZNF746, ZNF785, ZNF804B, ZNF814, ZXDB

Set: MHH-CALL-4
disease: leukemia, pre-B cell (Cell Line Ontology, CLO_0007717)
